X-linked cardiac valvular dysplasia
Xenopus tropicalis, Alliance of Genome Resources disease annotations

A heart valve disease characterized by multivalvular dysplasia and regurgitation with more severe phenotypes in hemizygous males compared to heterozygous females that has material basis in mutation in the FLNA gene on chromosome Xq28.

Identifier: DOID:0111765
Synonyms: congenital valvular heart disease; CVD1; CVDPX; Dystrophie valvulaire associee a FLNA; EDS 5; EDS5
Parent terms: is a X-linked monogenic disease; is a Ehlers-Danlos syndrome; is a congenital heart disease; is a Myxoma; is a mitral valve prolapse
Evidence codes: IEA electronic annotation

Associated genes (1):
- flna (filamin A): implicated via orthology, IEA based on FLNA (Hsa)
